Set: GLTSCR2
Species: Homo sapiens
Database: Enrichr library BioPlex 2017
Set type: proteins that physically interact with the named protein or belong to its complex
Resource: http://bioplex.hms.harvard.edu/

Genes (72):
- MRPS9 (mitochondrial ribosomal protein S9)
- ZCRB1 (zinc finger CCHC-type and RNA binding motif containing 1)
- CLTCL1 (clathrin heavy chain like 1)
- GLYR1 (glyoxylate reductase 1 homolog)
- PRR3 (proline rich 3)
- RPL4 (ribosomal protein L4)
- DDX27 (DEAD-box helicase 27)
- SUN2 (Sad1 and UNC84 domain containing 2)
- NOP2 (NOP2 nucleolar protein)
- TRIM71 (tripartite motif containing 71)
- RBM28 (RNA binding motif protein 28)
- DHX30 (DExH-box helicase 30)
- MRPS35 (mitochondrial ribosomal protein S35)
- NMNAT1 (nicotinamide nucleotide adenylyltransferase 1)
- NGRN (neugrin, neurite outgrowth associated)
- DDX10 (DEAD-box helicase 10)
- YTHDC2 (YTH N6-methyladenosine RNA binding protein C2)
- FTL (ferritin light chain)
- RRP8 (ribosomal RNA processing 8)
- STAU2 (staufen double-stranded RNA binding protein 2)
- UTP3 (UTP3 small subunit processome component)
- RRS1 (regulator of ribosome synthesis 1)
- YBX1 (Y-box binding protein 1)
- EBNA1BP2 (EBNA1 binding protein 2)
- CASQ2 (calsequestrin 2)
- CNBP (CCHC-type zinc finger nucleic acid binding protein)
- OSBPL3 (oxysterol binding protein like 3)
- TRIM27 (tripartite motif containing 27)
- CCDC137 (coiled-coil domain containing 137)
- RPS3A (ribosomal protein S3A)
- RPL37A (ribosomal protein L37a)
- NSD2 (nuclear receptor binding SET domain protein 2)
- PABPC4L (poly(A) binding protein cytoplasmic 4 like)
- CSNK2A1 (casein kinase 2 alpha 1)
- DAP3 (death associated protein 3)
- RPL26L1 (ribosomal protein L26 like 1)
- TSPYL2 (TSPY like 2)
- ZC3HAV1 (zinc finger CCCH-type containing, antiviral 1)
- RPL7A (ribosomal protein L7a)
- RPL5 (ribosomal protein L5)
- RPS15 (ribosomal protein S15)
- CTCF (CCCTC-binding factor)
- ZNF121 (zinc finger protein 121)
- RPL3 (ribosomal protein L3)
- RPL18A (ribosomal protein L18a)
- C1QBP (complement C1q binding protein)
- BRIX1 (biogenesis of ribosomes BRX1)
- ZNF512 (zinc finger protein 512)
- PDGFB (platelet derived growth factor subunit B)
- DKC1 (dyskerin pseudouridine synthase 1)
- IMP4 (IMP U3 small nucleolar ribonucleoprotein 4)
- GTPBP4 (GTP binding protein 4)
- ZNF16 (zinc finger protein 16)
- RPF2 (ribosome production factor 2 homolog)
- DDX54 (DEAD-box helicase 54)
- UPF1 (UPF1 RNA helicase and ATPase)
- FYTTD1 (forty-two-three domain containing 1)
- MRPS22 (mitochondrial ribosomal protein S22)
- DDX31 (DEAD-box helicase 31)
- OSBPL6 (oxysterol binding protein like 6)
- MRPS18C (mitochondrial ribosomal protein S18C)
- FTSJ3 (FtsJ RNA 2'-O-methyltransferase 3)
- ZCCHC9 (zinc finger CCHC-type containing 9)
- MKRN1 (makorin ring finger protein 1)
- GNL2 (G protein nucleolar 2)
- RBM34 (RNA binding motif protein 34)
- PUM3 (pumilio RNA binding family member 3)
- RPL10A (ribosomal protein L10a)
- NPM1 (nucleophosmin 1)
- MOV10 (Mov10 RNA helicase)
- ZNF189 (zinc finger protein 189)
- NSA2 (NSA2 ribosome biogenesis factor)
